positive regulation of protein phosphorylation
Bos taurus, Gene Ontology annotations

Any process that activates or increases the frequency, rate or extent of addition of phosphate groups to amino acids within a protein.

Identifier: GO:0001934
Synonyms: positive regulation of protein amino acid phosphorylation; up regulation of protein amino acid phosphorylation; up-regulation of protein amino acid phosphorylation; upregulation of protein amino acid phosphorylation
Parent terms: is a regulation of protein phosphorylation; is a positive regulation of protein modification process; is a positive regulation of phosphorylation
Regulates: positively regulates protein phosphorylation
Child terms with annotated genes: positive regulation of peptidyl-serine phosphorylation (2); positive regulation of protein kinase activity (15); positive regulation of peptidyl-tyrosine phosphorylation (3); positive regulation of I-kappaB phosphorylation (1)
Aspect: biological process
Evidence codes: IMP mutant phenotype; ISS sequence or structural similarity

Genes annotated directly (2):
- IL34 (interleukin 34): involved in, ISS PMID:18467591
- PTGS2 (prostaglandin-endoperoxide synthase 2): involved in, IMP (has input MAPK1; has input UniProtKB:E1B8P9) PMID:21293029

Genes annotated directly: involved in, ISS (12):
ARRB1 C3 CIB1 CLIP3 FGF2 MT3 MYDGF PPIA RAC1 RACK1 RARRES2 VEGFA

Further genes annotated to more specific terms (18):
ADCYAP1, ARL2BP, CREBL2, DDRGK1, ETAA1, FGF1, HES1, HMGA2, IL15, ITGB1BP1, LEP, MAD2L2, MAP3K7, MRNIP, RAP1A, RAPGEF2, RHOA, STRADA
